# congenital nystagmus 6

Organism: Danio rerio
Source: Alliance of Genome Resources disease annotations
Evidence codes: IEA electronic annotation

A congenital nystagmus that has material basis in hemizygous of homoxygous mutation in the GPR143 gene on chromosome Xp22.2.

Associated genes (1):
- gpr143 (G protein-coupled receptor 143): implicated via orthology, IEA based on GPR143 (Hsa)

Identifier: DOID:0111795
Synonyms: congenital nystagmus 6, X-linked; NYS6
Parent terms: is a congenital nystagmus
